telomere assembly
Saccharomyces cerevisiae S288C, Gene Ontology annotations

A cellular process that results in the aggregation, arrangement and bonding together of a set of components to form a telomere at a non-telomeric double-stranded DNA end. A telomere is a terminal region of a linear chromosome that includes telomeric DNA repeats and associated proteins.

Identifier: GO:0032202
Synonyms: telomere formation
Parent terms: is a cellular component assembly; is a telomere organization
Aspect: biological process
Evidence codes: IMP mutant phenotype

Genes annotated directly (1):
- HRQ1 (ATP-dependent 3'-5' DNA helicase): involved in, IMP PMID:24440721
